p53-Independent G1/S DNA damage checkpoint
Homo sapiens, Harmonizome dataset Reactome Pathways 2014

Link: http://www.reactome.org/PathwayBrowser/#/R-HSA-69613
Set type: pathway

Genes (52):
- PSMB1 (proteasome 20S subunit beta 1)
- PSMC1 (proteasome 26S subunit, ATPase 1)
- PSMB8 (proteasome 20S subunit beta 8)
- PSMA2 (proteasome 20S subunit alpha 2)
- PSMD14 (proteasome 26S subunit, non-ATPase 14)
- PSMF1 (proteasome inhibitor subunit 1)
- PSMD3 (proteasome 26S subunit, non-ATPase 3)
- PSMB2 (proteasome 20S subunit beta 2)
- PSMB10 (proteasome 20S subunit beta 10)
- PSME3 (proteasome activator subunit 3)
- UBC (ubiquitin C)
- PSMD4 (proteasome 26S subunit ubiquitin receptor, non-ATPase 4)
- PSMD9 (proteasome 26S subunit, non-ATPase 9)
- CHEK2 (checkpoint kinase 2)
- ATM (ATM serine/threonine kinase)
- PSMA4 (proteasome 20S subunit alpha 4)
- PSMA6 (proteasome 20S subunit alpha 6)
- PSMD6 (proteasome 26S subunit, non-ATPase 6)
- CDC25A (cell division cycle 25A)
- PSMD8 (proteasome 26S subunit, non-ATPase 8)
- PSMD7 (proteasome 26S subunit, non-ATPase 7)
- CHEK1 (checkpoint kinase 1)
- PSME4 (proteasome activator subunit 4)
- PSMD10 (proteasome 26S subunit, non-ATPase 10)
- PSME2 (proteasome activator subunit 2)
- PSMD2 (proteasome 26S subunit ubiquitin receptor, non-ATPase 2)
- PSMB9 (proteasome 20S subunit beta 9)
- PSMA8 (proteasome 20S subunit alpha 8)
- PSMC6 (proteasome 26S subunit, ATPase 6)
- UBA52 (ubiquitin A-52 residue ribosomal protein fusion product 1)
- PSMD1 (proteasome 26S subunit, non-ATPase 1)
- PSMC5 (proteasome 26S subunit, ATPase 5)
- PSMB3 (proteasome 20S subunit beta 3)
- PSME1 (proteasome activator subunit 1)
- PSMC2 (proteasome 26S subunit, ATPase 2)
- PSMB6 (proteasome 20S subunit beta 6)
- PSMC3 (proteasome 26S subunit, ATPase 3)
- PSMA1 (proteasome 20S subunit alpha 1)
- PSMD5 (proteasome 26S subunit, non-ATPase 5)
- PSMA5 (proteasome 20S subunit alpha 5)
- PSMB7 (proteasome 20S subunit beta 7)
- PSMA7 (proteasome 20S subunit alpha 7)
- PSMB4 (proteasome 20S subunit beta 4)
- PSMB5 (proteasome 20S subunit beta 5)
- PSMD11 (proteasome 26S subunit, non-ATPase 11)
- PSMA3 (proteasome 20S subunit alpha 3)
- UBB (ubiquitin B)
- PSMB11 (proteasome subunit beta 11)
- PSMC4 (proteasome 26S subunit, ATPase 4)
- PSMD12 (proteasome 26S subunit, non-ATPase 12)
- PSMD13 (proteasome 26S subunit, non-ATPase 13)
- RPS27A (ribosomal protein S27a)
